Transcription factor: GUCY1B1 (guanylate cyclase 1 soluble subunit beta 1)
Species: Homo sapiens
Database: TransmiR v3, ChIP-seq

Level 1: binding at a predicted promoter (4):
- hsa-mir-4485
- hsa-mir-12136
- hsa-mir-6755
- hsa-mir-4521

Level 2: binding at a promoter supported by high-throughput data (1):
hsa-mir-6766
